Organism: Homo sapiens
Source: Harmonizome dataset PFOCR Pathway Figure Associations 2024
Set type: pathway
Association: protein-pathway associations extracted from figures in published literature
Measurement: association by literature curation

Genes (14):
- BUB1 (BUB1 mitotic checkpoint serine/threonine kinase)
- BUB3 (BUB3 mitotic checkpoint protein)
- CDK1 (cyclin dependent kinase 1)
- CDK2 (cyclin dependent kinase 2)
- E2F1 (E2F transcription factor 1)
- MALL (mal, T cell differentiation protein like)
- PCNA (proliferating cell nuclear antigen)
- PI3 (peptidase inhibitor 3)
- RAD21 (RAD21 cohesin complex component)
- SAE1 (SUMO1 activating enzyme subunit 1)
- SKP2 (S-phase kinase associated protein 2)
- SMAD2 (SMAD family member 2)
- SMAD3 (SMAD family member 3)
- SMAD4 (SMAD family member 4)

Gene set: PMC2949900__F4
Cell Cycle Pathway: Differentially expressed genes involved in the cell cycle are shown in pink (Pathway Figure Optical Character Recognition, )
Study: PMC2949900
Link: https://pfocr.wikipathways.org/figures/PMC2949900__F4.html
